# glycogen catabolic process

Organism: Dictyostelium discoideum
Source: Gene Ontology annotations
Aspect: biological process
Evidence codes: IBA biological aspect of ancestor; IDA direct assay; IEA electronic annotation

The chemical reactions and pathways resulting in the breakdown of glycogen, a polydisperse, highly branched glucan composed of chains of D-glucose residues.

Genes annotated directly (3):
- glpD (glycogen phosphorylase 2): involved in, IDA PMID:3110159; IBA; IEA
- glpV (glycogen phosphorylase 1): involved in, IDA PMID:3110159; IBA; IEA
- agl (glycogen debranching enzyme): involved in, IEA; IBA

Further genes annotated to more specific terms (7):
atg10 atg12 atg18 atg3 DDB_G0277419 DDB_G0282057 wdr45l

Identifier: GO:0005980
Synonyms: glycogen breakdown; glycogen catabolism; glycogen degradation; glycogenolysis
Parent terms: is a glycogen metabolic process; is a glucan catabolic process
Child terms with annotated genes: glycophagy (7)
